Set: acc-4
Species: Caenorhabditis elegans
Database: WormEnrichr library GO Biological Process 2018
Set type: genes annotated to a Gene Ontology biological process

Genes (79):
- acc-3 (Acetylcholine-gated chloride channel subunit acc-3)
- acr-10 (AcetylCholine Receptor)
- acr-11 (AcetylCholine Receptor)
- acr-12 (AcetylCholine Receptor)
- acr-14 (AcetylCholine Receptor)
- acr-15 (Acetylcholine receptor subunit alpha-type acr-15)
- acr-16 (Acetylcholine receptor subunit alpha-type acr-16)
- acr-17 (AcetylCholine Receptor;Neur_chan_memb domain-containing protein)
- acr-18 (AcetylCholine Receptor)
- acr-19 (AcetylCholine Receptor)
- acr-2 (Acetylcholine receptor subunit beta-type acr-2)
- acr-20 (AcetylCholine Receptor)
- acr-21 (AcetylCholine Receptor)
- acr-23 (Acetylcholine receptor monepantel-1;Betaine receptor acr-23)
- acr-24 (AcetylCholine Receptor)
- acr-25 (AcetylCholine Receptor)
- acr-3 (Acetylcholine receptor subunit beta-type acr-3)
- acr-5 (Acetylcholine receptor subunit alpha-type acr-5)
- acr-6 (AcetylCholine Receptor)
- acr-7 (Acetylcholine receptor subunit alpha-type acr-7)
- acr-8 (AcetylCholine Receptor)
- acr-9 (AcetylCholine Receptor)
- atx-3 (Ataxin-3 homolog)
- ccb-1 (Guanylate kinase/L-type calcium channel beta subunit domain-containing protein)
- ccb-2 (SH3 domain-containing protein)
- cdk-5 (Cyclin-dependent-like kinase 5)
- cdka-1 (Cyclin-dependent kinase 5 activator 1)
- cha-1 (Choline O-acetyltransferase)
- deg-3 (Acetylcholine receptor subunit alpha-type deg-3)
- des-2 (Acetylcholine receptor DES-2-like protein;Acetylcholine receptor subunit alpha-type des-2)
- dgk-1 (Diacylglycerol kinase)
- dhc-1 (Dynein heavy chain, cytoplasmic)
- eat-2 (Neuronal acetylcholine receptor subunit eat-2)
- eat-4 (Major facilitator superfamily (MFS) profile domain-containing protein;putative vesicular glutamate transporter eat-4)
- egl-3 (Neuroendocrine convertase 2)
- F23C8.13 (PDZ domain-containing protein)
- glc-1 (Glutamate-gated chloride channel alpha)
- glc-2 (Glutamate-gated chloride channel subunit beta)
- glc-3 (Ig-like domain-containing protein)
- glc-4 (Glutamate-gated ChLoride channel)
- lev-8 (AcetylCholine Receptor)
- lgc-10 (Neur_chan_LBD domain-containing protein)
- lgc-11 (Neur_chan_LBD domain-containing protein)
- lgc-12 (Ligand-Gated ion Channel)
- lgc-13 (Neurotransmitter-gated ion-channel ligand-binding domain-containing protein)
- lgc-14 (Neurotransmitter-gated ion-channel ligand-binding domain-containing protein)
- lgc-15 (Neurotransmitter-gated ion-channel ligand-binding domain-containing protein)
- lgc-16 (Neurotransmitter-gated ion-channel ligand-binding domain-containing protein)
- lgc-17 (Neurotransmitter-gated ion-channel ligand-binding domain-containing protein)
- lgc-18 (Neurotransmitter-gated ion-channel ligand-binding domain-containing protein)
- lgc-19 (Neur_chan_memb domain-containing protein;Neurotransmitter-gated ion-channel ligand-binding domain-containing protein)
- lin-10 (Protein lin-10)
- lis-1 (Lissencephaly-1 homolog)
- nid-1 (Nidogen)
- octr-1 (G-protein coupled receptors family 1 profile domain-containing protein)
- ric-3 (Resistance to inhibitors of cholinesterase protein 3)
- ric-4 (Synaptosomal-associated protein)
- ser-1 (G-protein coupled receptors family 1 profile domain-containing protein)
- ser-3 (G-protein coupled receptors family 1 profile domain-containing protein)
- ser-4 (G-protein coupled receptors family 1 profile domain-containing protein)
- ser-6 (G-protein coupled receptors family 1 profile domain-containing protein)
- ser-7 (G-protein coupled receptors family 1 profile domain-containing protein)
- snb-1 (Synaptobrevin-1)
- snf-6 (Sodium-dependent acetylcholine transporter)
- snn-1 (ATP-grasp domain-containing protein)
- syd-2 (Liprin-alpha)
- tyra-3 (G-protein coupled receptors family 1 profile domain-containing protein)
- unc-10 (Rab-3-interacting molecule unc-10)
- unc-104 (Kinesin-like protein unc-104)
- unc-13 (Phorbol ester/diacylglycerol-binding protein unc-13;Protein kinase C)
- unc-17 (Vesicular acetylcholine transporter unc-17)
- unc-18 (Acetylcholine regulator unc-18)
- unc-2 (Voltage-dependent calcium channel type A subunit alpha-1)
- unc-25 (Glutamate decarboxylase;Glutamate decarboxylase 1)
- unc-29 (Acetylcholine receptor subunit beta-type unc-29)
- unc-32 (V-type proton ATPase 116 kDa subunit a 1)
- unc-37 (Transcription factor unc-37)
- unc-38 (Acetylcholine receptor subunit alpha-type unc-38)
- unc-49 (Gamma-aminobutyric acid receptor subunit beta;Neur_chan_memb domain-containing protein;Neurotransmitter-gated ion-channel ligand-binding domain-containing protein;Neurotransmitter-gated ion-channel transmembrane domain-containing protein;uncharacterized protein)
